Organism: Homo sapiens
Source: KEA3, ARCHS4.coexp library
Content: genes co-expressed with the kinase across public RNA-seq samples

Co-expressed genes (300):
ABL1 ACIN1 ACTN1 ACTN4 ACVRL1 ADAM15 ADAMTS7 AGRN AHCY AJUBA AKT1 AKT1S1 ANKRD52 AP1S1 AP3D1 APH1A APP ARFGAP1 ARHGAP23 ARHGEF16 ATAD3A B4GALT2 BAG6 BCAM BCAR1
BCL9L BLTP2 BOK BSG BTBD2 CAD CALR CAPN1 CAPN15 CARM1 CASKIN2 CAVIN1 CBX2 CD151 CD276 CDC42BPB CDC42BPG CDC42EP1 CDH1 CDH3 CDH5 CENPB CEP170B CERS2 CHPF
CLUH CNOT12 COL18A1 COL4A2 CORO1B CPSF1 CTNNA1 CTNND1 DAB2IP DAG1 DAPK3 DAZAP1 DBN1 DDB1 DDX54 DOCK6 DVL1 ECE1 EEF2 EFEMP1 EIF3B EIF3C EIF4G1 EIF4H EPHA2
EPS8L2 ERF ERGIC1 ESRP2 FAM43A FASN FBLIM1 FBXL19 FKBP10 FKBP4 FLII FLNA FLNB FSCN1 G6PD GANAB GATAD2A GCN1 GIPC1 GNB2 GPR107 GTF3C1 H2AX HCFC1 HDGF
HDLBP HMGA1 HNRNPAB HNRNPL HNRNPUL1 HSPB1 HSPG2 HYAL2 HYOU1 ICMT IGSF3 ILF3 INCENP INF2 INPPL1 INTS1 IPO4 IPO7 IRAK1 IRS1 ITGA5 ITGB4 ITPR3 JAG2 JPT2
JUP KDELR1 KDM5C KHSRP KIF1C KIFC1 KRT8 LAMA5 LAMB1 LAMB2 LAMC1 LARP1 LLGL1 LMNB2 LRFN4 LRP5 LRRC59 LSR LZTS2 MARVELD1 MAZ MCAM MDFI MEX3D MFGE8
MGAT4B MICALL1 MLEC MMRN2 MOGS MTA1 MTA2 MYBBP1A MYBL2 MYH9 MYO1C MYOF N4BP3 NACC1 NCLN NCOR2 NDST1 NECTIN1 NECTIN2 NELFB NFE2L1 NHERF2 NHSL3 NIBAN2 NID1
NOC2L NOP9 NR2F6 NT5DC2 P4HB PAK4 PBX2 PCDH1 PCNX3 PDIA4 PES1 PGAP6 PHRF1 PIEZO1 PIK3R2 PKN3 PKP3 PLCB3 PLCG1 PLEC PLOD1 PLOD3 PLXNA1 PLXNB2 PLXND1
PODXL PPP1R14B PPP1R26 PRKCSH PRR12 PRRC2A PSMD3 PTK7 PTMS PTPA PTPRF PTPRK PTPRU PVR PXDN PYCR1 RAB1B RAD23B RAI1 RANGAP1 RARG RCC2 RECQL4 REPIN1 RHBDF1
ROBO4 RPS6KA4 RRBP1 SACK1H SAPCD2 SCAF1 SCRIB SDF4 SEC16A SEC61A1 SELENON SEMA3F SEMA4C SEPTIN9 SERPINH1 SH3BP4 SH3GL1 SHC1 SIX5 SLC12A4 SLC1A5 SLC25A10 SLC2A4RG SLC39A1 SLC39A7
SLC4A2 SLC52A2 SMARCD2 SMG5 SND1 SNX33 SREBF1 SSH3 SSRP1 STRN4 TAOK2 TCF3 TEAD2 TEAD3 TEAD4 TELO2 TIE1 TINAGL1 TKT TMEM132A TMEM184B TNRC18 TRAF4 TRAF7 TRIM28
TRIP6 TRRAP TSPAN17 TSPAN9 TTLL12 U2AF2 UBA1 UBFD1 UPF1 USP5 VARS1 VAV2 VWA1 VWF WDR5 WIZ YKT6 ZBTB12 ZC3H7B ZDHHC8 ZNF219 ZNF282 ZNF512B ZNF598 ZNF768

Kinase: EPHB4 (EPH receptor B4)
